coenzyme A diphosphatase activity
Mus musculus, Gene Ontology annotations

Catalysis of the reaction: an acyl-coenzyme A or its derivatives + H2O = adenosine 3',5'-bisphosphate + an acyl-4'-phosphopantetheine + 2 H+. This reaction can also use coenzyme A as a substrate.

Identifier: GO:0010945
Parent terms: is a pyrophosphatase activity
Aspect: molecular function
Evidence codes: EXP inferred from experiment; IBA biological aspect of ancestor; IDA direct assay; IEA electronic annotation; ISO sequence orthology; ISS sequence or structural similarity; TAS traceable author statement

Genes annotated directly (6):
- Enpp1 (ectonucleotide pyrophosphatase/phosphodiesterase 1): enables, TAS (part of coenzyme A catabolic process; occurs in serum; occurs in extracellular region; has input coenzyme A(4-); has output pantetheine 4'-phosphate(2-)) PMID:32234503
- Fitm1 (fat storage-inducing transmembrane protein 1): enables, IEA
- Fitm2 (fat storage-inducing transmembrane protein 2): enables, IEA; ISS; IBA; ISO
- Nudt19 (nudix hydrolase 19): enables, EXP PMID:16185196; IDA PMID:29378847; IEA
- Nudt7 (nudix hydrolase 7): enables, IDA PMID:11415433; IDA (part of coenzyme A catabolic process; occurs in peroxisome; has output pantetheine 4'-phosphate(2-)) PMID:11415433; EXP PMID:18799520; IDA PMID:29378847; 3 more
- Nudt8 (nudix hydrolase 8): enables, EXP PMID:31004344; IEA; IBA
